# REL (REL proto-oncogene, NF-kB subunit)

Organism: Homo sapiens
Source: ChEA3 tissue library, colon
Content: genes co-expressed with the factor in samples of this tissue

Co-expressed genes (300):
HLA-DQA1, RP11-153M7.3, C4orf36, CDKL5, GSG1, DCDC1, CYSLTR1, IDO2, MGAT4C, HERC2P5, KYNU, XKR9, HERC2P8, SLC9A4, AF111168.1, WDPCP, CFLAR, SLCO1A2, EYS, GNRHR2, HTN3, KLHL33, ARHGAP22, PCDHA4, SCD5,
LDHAL6CP, ZSCAN30, L2HGDH, CCT6B, ATP9B, ORC4, HTN1, OR7E94P, ATXN3, FAM241A, ZNF445, OLA1P3, RP5-1000K24.2, RASGEF1B, TOGARAM2, ZNF493, PARP15, TCAF2, TCTN1, RP11-484L7.2, LPAL2, CCDC122, ZC3H11D, OR4A14P, SPC25,
KIR3DX1, MAB21L3, ANKRD20A19P, KCNE1, ANKLE1, INTU, CLN5, NPFFR1, FAM228B, ZDHHC15, FGF13, RP11-169L17.3, TNFRSF9, KLRD1, EFCAB6, ACBD7, TMEM116, SLFN12L, SFT2D2, ZKSCAN3, REV3L, CYB5R5, EPPIN, CCDC144A, ZNF788P,
SLC7A14, KCNB1, CYP4F8, ASB3, GALR1, TTC7B, TMEM212, ZNF382, FTO, ST18, MORC4, CFAP92, KIF6, LHFPL5, FRK, UNC80, TTC34, ZNF891, CFAP69, GOLGA2P11, ADAM32, ADGRD2, FAM47E, RP11-307A17.2, FAM227A,
NANOG, DRC8, KIAA2012, TMEM213, SSTR2, MCF2L2, MTRFR, TPH2, PKD1L2, CCDC144BP, SHISA9, DENND2C, ZNF562, OR11A1, CCDC30, AP002962.1, HELB, PLEKHD1, CFAP251, WHAMMP3, C12orf76, RPAP2, MIPOL1, AL023806.1, TTLL9,
SEC14L6, ZNF542P, TCF23, EFCAB12, TMC2, AC017081.1, AC017081.3, SLC1A6, SLC16A7, ZNF667, NPAP1, TMEM192, ZNF774, ZFP42, HNRNPA1P54, PGBD4, ODF2L, SPP2, C2orf81, CASP14, GTF2IP7, LINC02898, CPAMD8, CFAP74, ZBTB8B,
ZNF26, AC008072.1, CFAP221, POU5F2, POTEC, PDE4DIP, SLC4A8, C2CD3, MDM4, TVP23A, SAG, CACNA1A, SPATA6L, ZYG11A, ERVW-1, MYLK3, CLNK, AKR1B15, SLC36A2, PPP5D1P, SLC35E3, CCDC125, ZNF333, SLC24A4, SRGAP2C,
ZNF527, RILPL2, FBXO15, HYPK, GLIPR1L2, SHC4, ARL17A, BEST1, CCL16, RP11-58E21.1, ATP6V0A2, MTO1, SLC16A10, C8orf34, APOL4, CA5B, HTRA4, CFAP97D1, ASPA, PLA2G2C, SRD5A1, RP11-583F2.1, ARHGAP28, CCL22, SPTLC3,
WHAMMP2, NEK5, AP4S1, TRMT9B, MPV17L, C2orf92, WFDC11, ADAM3A, NOS1, WTIP, ZNF670-ZNF695, ZNF225, ZNF726, ZNF37BP, RP11-455G16.1, CTC-281F24.3, FBXL20, KLF8, ZFP14, AC008565.1, OPA3, LCLAT1, PLEKHA5, TMEM45A, UNC13C,
SZT2, GYG2P1, CACNB4, TET2, COL28A1, RPS6KA5, CCDC169, BEND2, FAM221A, A2ML1, CSMD3, FOXL2NB, CYP46A1, ANGPT4, YWHAQP5, AC073333.1, ZNF383, GPR137C, TRIM73, OR7D2, FAM153CP, USP8, LPIN1, FAM186A, CACNG8,
ZNF480, GADL1, P2RX5-TAX1BP3, TERB1, MORN3, ORC6, PRND, ZNF419, ZNF843, RNF125, SRGAP1, MLANA, ARL10, CNR2, NXNL2, GPR82, XRCC2, TRAPPC3L, KCNV1, CTCFL, GLRA3, STK33, TSPAN10, GPR157, CTD-2554C21.2,
RHD, FBXW12, PHACTR1, ADAMTS4, RP1L1, RP11-386I23.1, GLB1L3, SLC36A3, RP11-586D19.1, ZNF571, ZNF675, RGSL1, OPRM1, TMEM78, KCNA7, CYP1A2, TEX9, ZNF470, ZNF850, AC008810.1, AL135745.1, MAS1, TP63, TIGD1, AC111200.2
